# Gpr88

Organism: Mus musculus
Source: miEAA, miRTarBase mature

microRNAs (3):
mmu-miR-24-3p, mmu-miR-425-5p, mmu-miR-9-5p
